S-(hydroxymethyl)glutathione dehydrogenase (NAD+) activity
Sus scrofa, Gene Ontology annotations

Catalysis of the reaction: S-(hydroxymethyl)glutathione + NAD+ = S-formylglutathione + NADH + H+.

Identifier: GO:0106322
Parent terms: is a S-(hydroxymethyl)glutathione dehydrogenase [NAD(P)+] activity
Aspect: molecular function
Evidence codes: IEA electronic annotation

Genes annotated directly (1):
- ADH5 (alcohol dehydrogenase 5 (class III), chi polypeptide): enables, IEA
